# decreased telomeric DNA separation during anaphase B

Organism: Schizosaccharomyces pombe
Source: PomBase single-locus phenotype annotations

A cellular process phenotype observed in the vegetative growth phase of the life cycle in which mitotic sister chromatid separation is decreased at the telomeric regions during anaphase B. The remainder of the sister chromatids may or may not separate normally.

Genes whose perturbation gives this phenotype (1):
- ccq1 (shelterin complex HEAT repeat subunit Ccq1): ccq1+ (wild_type, Knockdown, microscopy) PMID:20709788

Identifier: FYPO:0006264
Synonyms: decreased DNA separation at telomere during anaphase B; decreased mitotic sister chromatid separation at telomere during anaphase B; decreased mitotic telomeric DNA separation during anaphase B; decreased telomere disjunction during anaphase B; decreased telomere separation during anaphase B; decreased telomeric DNA separation during anaphase B during vegetative growth
Parent terms: is a abnormal telomeric DNA separation
